Organism: Homo sapiens
Source: Enrichr library Rare Diseases AutoRIF ARCHS4 Predictions
Set type: genes associated with a disease
Resource: https://amp.pharm.mssm.edu/geneshot/

Genes (200):
ABL1, ACIN1, ACTN1, ACTN4, ADAMTS2, ADD1, ADGRA2, AKT1, ALDH4A1, ANKRD52, ANO6, AP3D1, APP, ARFGAP1, ARHGAP35, ARHGEF11, ARHGEF17, ARHGEF40, ATN1, ATRN, ATXN2L, ATXN7L3, BAG6, BCAR1, BCL9L,
BOK, C1R, C1S, CARM1, CD81, CDC42BPB, CENPB, CHPF, CHPF2, CIC, CKAP4, CLIC4, CLPTM1, CNOT12, COL12A1, COL16A1, COL18A1, COL1A1, COL5A1, COL5A2, COL6A1, COL6A2, CTIF, CTNNA1, CYTH3,
DAB2IP, DAG1, DDR2, DENND5A, DLST, DVL3, DYNC1H1, EFEMP2, EMILIN1, EPB41L2, ERF, EVC, EXOC7, EXT1, FAM168B, FBN1, FBXL19, FKBP10, FLNA, FN1, FSTL1, GAA, GANAB, GBF1, GNB1,
GPC1, GPR107, GRINA, GTF3C1, H6PD, HDLBP, HEG1, HNRNPUL1, HTRA1, HTT, HUWE1, IGF2R, INF2, INPPL1, INTS1, ISY1-RAB43, ITGB5, KDM5C, KHSRP, KIRREL1, LAMB1, LAMB2, LAMC1, LAMP1, LASP1,
LRP1, LSS, LZTS2, MAP4, MEGF8, MINK1, MLLT1, MMP14, MOGS, MPRIP, MRC2, MTSS2, MXRA8, MYH9, MYO1C, NACC1, NACC2, NCOR2, NDST1, NFATC4, NFE2L1, NID1, NOMO1, NOP9, NOTCH2,
NUCB1, P4HB, PARVA, PBX2, PCOLCE, PDGFRB, PHRF1, PIP5K1C, PLEKHM2, PLOD1, PLXNA1, PLXNB2, POFUT2, PRR12, PRRC2A, PRRC2B, PTK7, PTPN23, PXDC1, RAB11FIP5, RAB35, RAD23B, RP11-958N24.1, RRBP1, SASH1,
SBF1, SCAF1, SCARF2, SDF4, SEC16A, SEC61A1, SELENON, SEPTIN9, SERPINH1, SH3BP4, SH3BP5L, SH3PXD2A, SH3PXD2B, SHC1, SKI, SLC12A4, SLC39A7, SLC4A2, SMG5, SNX33, SPTAN1, SPTBN1, SREBF2, STRN4, SUPT6H,
TAOK2, TBC1D16, TBC1D2B, TBC1D9B, TFE3, TIMP2, TLN1, TM9SF4, TMEM184B, TMEM63B, TNS3, TPM4, TRAM2, TRIO, TRIP12, TSPAN9, TTYH3, UBR4, UPF1, VASN, VAV2, ZC3H7B, ZCCHC24, ZDHHC5, ZSWIM8

Set: Saethre-Chotzen syndrome
